GO term: acetyltransferase activity
Species: Danio rerio
Database: Gene Ontology annotations
Description: Catalysis of the transfer of an acetyl group to an acceptor molecule.
Identifier: GO:0016407
Synonyms: acetylase activity
Parent terms: is a acyltransferase activity, transferring groups other than amino-acyl groups
Child terms with annotated genes: N-acetyltransferase activity (37); O-acetyltransferase activity (8); S-acetyltransferase activity (2); C-acetyltransferase activity (2); platelet-activating factor acetyltransferase activity (1); tRNA uridine(34) acetyltransferase activity (1)
Aspect: molecular function
Evidence codes: IEA electronic annotation; ISS sequence or structural similarity

Genes annotated directly (1):
- esco2 (establishment of sister chromatid cohesion N-acetyltransferase 2): enables, ISS

Genes annotated directly: enables, IEA (16):
im:6904045 kat14 naa30 naa80 nat16 nat16l nat8 nat8l2 sat2a.1 sat2b si:ch73-106k19.2 si:dkey-76k16.6 si:dkey-78a14.4 si:rp71-1f1.4 si:rp71-1f1.5 si:rp71-1f1.6

Further genes annotated to more specific terms (40):
casd1, pdhx, atat1, lpcat1, naa50, naa60, naa20, esco1, ep300b, nat14, kat2b, meaf6, gtf3c4, ep300a, fasn, gnpat2, lpcat2, pafah1b3, cratb, aspnat, acat1, kat2a, taf1, chata, kat5b,
crebbpa, kat8, aldh7a1, nat9, si:dkeyp-50b9.1, gnpat, chatb, mcm3ap, crebbpb, elp3, ncoa3, gcat, kat6b, kat6a, naa40
